# Papilledema

Organism: Homo sapiens
Source: Human Phenotype Ontology gene annotations

Papilledema refers to edema (swelling) of the optic disc secondary to any factor which increases cerebral spinal fluid pressure.

Genes with this phenotype in their diseases (29):
- AKT1 (AKT serine/threonine kinase 1): Meningioma (ORPHA:2495, occasional)
- BAP1 (BRCA1 associated deubiquitinase 1): Meningioma (ORPHA:2495, occasional)
- BRAF (B-Raf proto-oncogene, serine/threonine kinase): Craniopharyngioma (ORPHA:54595, frequent)
- CCND1 (cyclin D1): Von Hippel-Lindau disease (ORPHA:892, occasional)
- CTNNB1 (catenin beta 1): Craniopharyngioma (ORPHA:54595, frequent)
- FAM111A (FAM111 trypsin like peptidase A): autosomal dominant Kenny-Caffey syndrome (OMIM:127000); Autosomal dominant Kenny-Caffey syndrome (ORPHA:93325, frequent)
- FGFR1 (fibroblast growth factor receptor 1): Non-syndromic metopic craniosynostosis (ORPHA:3366, very rare)
- FREM1 (FRAS1 related extracellular matrix 1): Non-syndromic metopic craniosynostosis (ORPHA:3366, very rare)
- IDS (iduronate 2-sulfatase): mucopolysaccharidosis type 2 (OMIM:309900)
- IFT172 (intraflagellar transport 172): Bardet-Biedl syndrome 20 (OMIM:619471, 1/1)
- IL11RA (interleukin 11 receptor subunit alpha): craniosynostosis and dental anomalies (OMIM:614188, 7/7)
- MMP14 (matrix metallopeptidase 14): Multicentric osteolysis-nodulosis-arthropathy spectrum (ORPHA:371428, occasional)
- MMP2 (matrix metallopeptidase 2): Multicentric osteolysis-nodulosis-arthropathy spectrum (ORPHA:371428, occasional)
- NF2 (NF2, moesin-ezrin-radixin like (MERLIN) tumor suppressor): Meningioma (ORPHA:2495, occasional)
- NLRP3 (NLR family pyrin domain containing 3): Muckle-Wells syndrome (OMIM:191900, 1/1); CINCA syndrome (OMIM:607115, 8/9)
- PDGFB (platelet derived growth factor subunit B): Meningioma (ORPHA:2495, occasional)
- PIK3CA (phosphatidylinositol-4,5-bisphosphate 3-kinase catalytic subunit alpha): Meningioma (ORPHA:2495, occasional)
- PTBP1 (polypyrimidine tract binding protein 1): STAD syndrome (OMIM:621495, 1/25)
- SLC4A2 (solute carrier family 4 member 2): osteopetrosis, autosomal recessive 9 (OMIM:620366, 1/1)
- SMARCB1 (SWI/SNF related BAF chromatin remodeling complex subunit B1): Meningioma (ORPHA:2495, occasional)
- SMARCE1 (SWI/SNF related BAF chromatin remodeling complex subunit E1): Meningioma (ORPHA:2495, occasional)
- SMO (smoothened, frizzled class receptor): Meningioma (ORPHA:2495, occasional)
- SOST (sclerostin): sclerosteosis 1 (OMIM:269500, 1/1); craniodiaphyseal dysplasia, autosomal dominant (OMIM:122860, 1/1)
- SUFU (SUFU negative regulator of hedgehog signaling): Meningioma (ORPHA:2495, occasional)
- TERT (telomerase reverse transcriptase): Meningioma (ORPHA:2495, occasional)
- TP53 (tumor protein p53): choroid plexus papilloma (OMIM:260500)
- TRAF7 (TNF receptor associated factor 7): Meningioma (ORPHA:2495, occasional)
- UQCRFS1 (ubiquinol-cytochrome c reductase, Rieske iron-sulfur polypeptide 1): mitochondrial complex III deficiency, nuclear type 10 (OMIM:618775, 1/1)
- VHL (von Hippel-Lindau tumor suppressor): Von Hippel-Lindau disease (ORPHA:892, occasional)

Identifier: HP:0001085
Parent terms: is a Abnormal optic disc morphology
